GO term: lactate catabolic process
Species: Gallus gallus
Database: Gene Ontology annotations
Description: The chemical reactions and pathways resulting in the breakdown of lactate.
Identifier: GO:1903457
Synonyms: lactate breakdown; lactate catabolism; lactate degradation
Parent terms: is a lactate metabolic process; is a monocarboxylic acid catabolic process
Aspect: biological process
Evidence codes: IBA biological aspect of ancestor; IEA electronic annotation

Genes annotated directly (1):
- LDHD (lactate dehydrogenase D): involved in, IBA; IEA
